anatomical structure homeostasis (GO:0060249)
Caenorhabditis elegans, WormEnrichr library Coexpression Predicted GO Biological Process 2018

Set type: genes predicted for the term from their co-expression with genes already linked to it

Genes (89):
- aap-1 (SH2 domain-containing protein)
- apc-1 (Anaphase-promoting complex subunit 1)
- aspm-1 (Calponin-homology (CH) domain-containing protein)
- athp-2 (Bromodomain adjacent to zinc finger domain protein 1A)
- bath-42 (BTB and MATH domain-containing protein 42)
- C17G10.1 (uS12 prolyl 3-hydroxylase)
- cep-1 (Transcription factor cep-1)
- cku-70 (Ku domain-containing protein)
- coh-4 (Rad21/Rec8-like protein C-terminal eukaryotic domain-containing protein)
- ctf-4 (WDHD1/CFT4 second beta-propeller domain-containing protein)
- czw-1 (Centromere/kinetochore protein zw10 homolog)
- dna-2 (DNA replication ATP-dependent helicase/nuclease DNA2)
- drp-1 (Dynamin-1-like protein drp-1)
- drsh-1 (Ribonuclease 3)
- dscc-1 (Sister chromatid cohesion protein DCC1)
- eri-1 (3'-5' exonuclease eri-1)
- exo-1 (Exonuclease 1)
- F40F8.11 (NADAR domain-containing protein)
- F52C6.3 (Ubiquitin-like domain-containing protein)
- F56D2.2 (RBR-type E3 ubiquitin transferase)
- gld-3 (Defective in germ line development protein 3)
- glp-1 (glp-1/Notch intracellular domain)
- gon-14 (HAT C-terminal dimerization domain-containing protein)
- gon-4 (GON-4-like protein)
- him-1 (Structural maintenance of chromosomes protein 1)
- him-17 (High Incidence of Males (increased X chromosome loss))
- hira-1 (Protein HIRA;Protein HIRA-like C-terminal domain-containing protein)
- hop-1 (Presenilin hop-1)
- hsr-9 (Protein hsr-9)
- htp-3 (HORMA domain-containing protein)
- icp-1 (Inner centromere protein ARK-binding domain-containing protein)
- ifet-1 (Translational repressor ifet-1)
- ima-1 (Importin subunit alpha-1)
- ima-2 (Importin subunit alpha-2)
- isw-1 (Chromatin-remodeling complex ATPase chain isw-1)
- K12D12.5 (RNase H domain-containing protein)
- klp-19 (Kinesin-like protein klp-19)
- lex-1 (Tat-binding homolog 7)
- mcm-10 (Protein MCM10 homolog)
- mcm-4 (DNA replication licensing factor mcm-4)
- mes-4 (Histone-lysine N-methyltransferase mes-4)
- met-2 (Histone-lysine N-methyltransferase met-2)
- mre-11 (Double-strand break repair protein mre-11)
- msh-2 (DNA mismatch repair proteins mutS family domain-containing protein)
- msh-6 (DNA mismatch repair protein)
- mut-7 (Exonuclease mut-7)
- nasp-2 (Tetratricopeptide SHNi-TPR domain-containing protein)
- nmy-2 (Myosin-11)
- nop-1 (Pseudocleavage protein nop-1)
- nos-1 (Nanos-type domain-containing protein)
- npp-10 (Nuclear pore complex protein Nup98)
- npp-14 (Nuclear pore complex protein 14)
- npp-15 (Nuclear pore complex protein 15)
- npp-21 (TPR_MLP1_2 domain-containing protein)
- npp-6 (NUP160 middle TPR domain-containing protein)
- ntl-2.2 (NOT2/NOT3/NOT5 C-terminal domain-containing protein)
- orc-1 (Origin recognition complex subunit 1)
- orc-5 (Origin recognition complex subunit 5 C-terminal domain-containing protein)
- pash-1 (DRBM domain-containing protein)
- pgap-1 (GPI inositol-deacylase)
- plk-1 (Serine/threonine-protein kinase plk-1)
- pold-1 (DNA polymerase delta catalytic subunit)
- pole-1 (DNA polymerase epsilon catalytic subunit)
- polq-1 (DNA polymerase theta)
- puf-8 (PUM-HD domain-containing protein)
- rad-50 (DNA repair protein rad-50;Zinc-hook domain-containing protein)
- rad-51 (DNA repair protein RAD51 homolog)
- rcor-1 (REST corepressor rcor-1)
- rnr-1 (Ribonucleoside-diphosphate reductase large subunit)
- rod-1 (Kinetochore-associated protein rod-1)
- rtel-1 (Regulator of telomere elongation helicase 1 homolog)
- scc-1 (Sister chromatid cohesion protein 1)
- sin-3 (Paired amphipathic helix protein sin-3)
- slx-1 (Structure-specific endonuclease subunit SLX1 homolog)
- smc-4 (Structural maintenance of chromosomes protein 4)
- smgl-2 (ATP-dependent RNA helicase DHX34)
- spd-2 (Spindle-defective protein 2)
- spd-5 (Spindle-defective protein 5)
- spt-16 (FACT complex subunit spt-16)
- sun-1 (Sun domain-containing protein 1)
- tbcd-1 (Tubulin-specific chaperone D)
- tbck-1 (TBC domain-containing protein kinase-like protein)
- tim-1 (Protein timeless homolog)
- usip-1 (U6 snRNA-specific terminal uridylyltransferase)
- usp-46 (Ubiquitin carboxyl-terminal hydrolase 46)
- wee-1.3 (Membrane-associated tyrosine- and threonine-specific cdc2-inhibitory kinase wee-1.3)
- ZK973.1 (S1 motif domain-containing protein)
- ztf-8 (C2H2-type domain-containing protein)
- zyg-9 (Zygote defective protein 9)
